# autosomal dominant intellectual developmental disorder 36

Organism: Xenopus tropicalis
Source: Alliance of Genome Resources disease annotations
Evidence codes: IEA electronic annotation

An autosomal dominant intellectual developmental disorder that has material basis in an autosomal dominant mutation of the PPP2R1A gene on chromosome 19q13.41.

Associated genes (1):
- ppp2r1a (protein phosphatase 2 regulatory subunit A, alpha): implicated via orthology, IEA based on PPP2R1A (Hsa)

Identifier: DOID:0070066
Synonyms: autosomal dominant mental retardation 36; autosomal dominant non-syndromic intellectual disability 36; HJS2; Houge-Janssens syndrome 2; MICROCEPHALY-CORPUS CALLOSUM HYPOPLASIA-INTELLECTUAL DISABILITY-FACIAL DYSMORPHISM SYNDROME; MRD36
Parent terms: is a autosomal dominant intellectual developmental disorder; is a Houge-Janssens Syndrome
